Disease: hereditary breast ovarian cancer syndrome
Species: Xenopus laevis
Database: Alliance of Genome Resources disease annotations
Description: A syndrome characterized by the higher than normal tendency associated with BRCA1 and BRCA2 to develop breast and ovarian cancers in genetically related families.
Identifier: DOID:5683
Synonyms: BRCA1- and BRCA2-associated hereditary breast and ovarian cancer; breast and/or ovarian cancer; breast and ovarian cancer syndrome; BROVCA1; BROVCA2; BROVCA3
Parent terms: is a autosomal dominant disease; is a breast cancer; is a ovarian cancer; is a Hereditary Neoplastic Syndromes
Evidence codes: IEA electronic annotation

Associated genes (6):
- rad51d.L (RAD51 paralog D L homeolog): implicated via orthology, IEA based on RAD51D (Hsa)
- palb2.S (partner and localizer of BRCA2 S homeolog): implicated via orthology, IEA based on PALB2 (Hsa)
- rad51c.L (RAD51 paralog C L homeolog): implicated via orthology, IEA based on RAD51C (Hsa)
- brca2.L (BRCA2, DNA repair associated L homeolog): implicated via orthology, IEA based on BRCA2 (Hsa)
- palb2.L (partner and localizer of BRCA2 L homeolog): implicated via orthology, IEA based on PALB2 (Hsa)
- brca1.L (breast cancer 1 L homeolog): implicated via orthology, IEA based on BRCA1 (Hsa)
